Gene class: Elevated expression in Pancreas epithelial cells (cell type (protein)) (part 1 of 2)
Species: Homo sapiens
Database: Human Protein Atlas

Genes (637):
- DPAGT1: (group enriched, 5949795.3 Intensity)
- SARDH: (group enriched, 371134680.3 Intensity)
- PLPP5: (group enriched, 2249772.1 Intensity)
- ZFAND1: (cell type enhanced, 893768.1 Intensity)
- MTHFD2: (group enriched, 17375333.2 Intensity)
- EML4: (cell type enhanced, 143255719.8 Intensity)
- ICMT: (cell type enhanced, 154887.5 Intensity)
- RPS12: (cell type enhanced, 46906380.4 Intensity)
- FADD: (cell type enhanced, 1788986.2 Intensity)
- PRSS1 (serine protease 1): (group enriched, 428784842.2 Intensity)
- RPL35A: (group enriched, 43001831.0 Intensity)
- ELAPOR1: (group enriched, 57665951.4 Intensity)
- MGAT2: (group enriched, 17255555.6 Intensity)
- RPL36: (cell type enhanced, 40054100.2 Intensity)
- PIGN: (cell type enhanced, 2278244.8 Intensity)
- FAM3D: (group enriched, 314796.2 Intensity)
- GAMT: (cell type enhanced, 2396621.8 Intensity)
- UFM1: (cell type enhanced, 63417955.5 Intensity)
- MOGS: (cell type enhanced, 772095818.3 Intensity)
- DNASE1: (group enriched, 441217.1 Intensity)
- TDRD3: (cell type enriched, 10678915.3 Intensity)
- ERLEC1: (group enriched, 47534352.4 Intensity)
- RPL36AL: (cell type enhanced, 32792028.2 Intensity)
- GOLM2: (cell type enhanced, 21985811.8 Intensity)
- SLC61A1: (group enriched, 118341.6 Intensity)
- ACCS (1-aminocyclopropane-1-carboxylate synthase homolog (inactive)): (group enriched, 70236.0 Intensity)
- PAAF1: (cell type enhanced, 8451394.0 Intensity)
- OSBPL2: (cell type enhanced, 3246655.3 Intensity)
- TMCO1: (cell type enhanced, 14430604.4 Intensity)
- RNF149: (cell type enhanced, 48462.6 Intensity)
- SSR2 (signal sequence receptor subunit 2): (cell type enriched, 270553.9 Intensity)
- TTC38: (group enriched, 20370328.7 Intensity)
- SLC35H1: (cell type enhanced, 1011451.4 Intensity)
- DPM1: (cell type enriched, 48864427.4 Intensity)
- RPS25: (cell type enhanced, 409915429.8 Intensity)
- TENT5A: (group enriched, 224421.1 Intensity)
- EGF: (group enriched, 3293515.8 Intensity)
- CEL: (group enriched, 2713530430.4 Intensity)
- TARS1: (group enriched, 123023766.7 Intensity)
- ZNF19: (cell type enriched, 70607.1 Intensity)
- MKNK1: (group enriched, 5326281.5 Intensity)
- TMEM87B: (group enriched, 6424424.1 Intensity)
- BACE1: (group enriched, 1134572.7 Intensity)
- AKR1E2: (group enriched, 3088116.7 Intensity)
- RABL3: (cell type enhanced, 16565900.8 Intensity)
- CISD2: (cell type enhanced, 72947776.3 Intensity)
- COPB2: (cell type enhanced, 186716010.4 Intensity)
- KAT7: (cell type enhanced, 5083154.9 Intensity)
- KATNAL2: (group enriched, 41112325.8 Intensity)
- EDEM1: (group enriched, 327947.6 Intensity)
- ALG10: (group enriched, 1441156.7 Intensity)
- FAM174B: (group enriched, 1382493.1 Intensity)
- TRAF6: (cell type enhanced, 1169659.0 Intensity)
- ATP7B: (cell type enhanced, 181377.3 Intensity)
- SIDT2: (group enriched, 19060480.2 Intensity)
- KLK1: (group enriched, 20262713.3 Intensity)
- KATNA1: (cell type enhanced, 406916.4 Intensity)
- PDIA6: (group enriched, 1393620187.3 Intensity)
- RPS2: (group enriched, 285720076.1 Intensity)
- TMED7: (group enriched, 75356698.0 Intensity)
- DERL3: (cell type enriched, 2059401.6 Intensity)
- ZHX3: (cell type enhanced, 482318.6 Intensity)
- DIXDC1: (cell type enhanced, 153796.0 Intensity)
- LMF2: (group enriched, 28930578.6 Intensity)
- FBXO16: (group enriched, 263416.2 Intensity)
- GPR108: (group enriched, 6036973.6 Intensity)
- CTIF: (cell type enhanced, 11634482.7 Intensity)
- HSP90B1 (heat shock protein 90 beta family member 1): (cell type enhanced, 2879809635.5 Intensity)
- SHROOM4: (cell type enhanced, 8311403.9 Intensity)
- CPA1: (group enriched, 4546898619.0 Intensity)
- B3GNT2: (cell type enriched, 1429347.0 Intensity)
- GMPPA: (group enriched, 118911694.9 Intensity)
- SLC35A3: (cell type enhanced, 149395.6 Intensity)
- ST7: (group enriched, 104742.3 Intensity)
- LRCH4 (leucine rich repeats and calponin homology domain containing 4): (cell type enhanced, 5747773.1 Intensity)
- RPS29: (group enriched, 2740205.5 Intensity)
- PLEKHG5: (group enriched, 4831457.2 Intensity)
- DFFB: (cell type enhanced, 671585.8 Intensity)
- CPD: (group enriched, 28586644.9 Intensity)
- TM9SF3: (cell type enhanced, 74252199.1 Intensity)
- SSR4 (signal sequence receptor subunit 4): (group enriched, 843360090.8 Intensity)
- GOLT1B: (cell type enhanced, 16957238.6 Intensity)
- SPINK1: (cell type enriched, 30343817.3 Intensity)
- ALG6: (cell type enhanced, 9122511.7 Intensity)
- ECE1: (group enriched, 7465932.2 Intensity)
- P4HB: (cell type enhanced, 4093646367.7 Intensity)
- NSMAF: (cell type enhanced, 919722.3 Intensity)
- GALNT12: (cell type enhanced, 3098132.1 Intensity)
- PRDX4: (group enriched, 1283213553.6 Intensity)
- SYTL1 (synaptotagmin like 1): (cell type enhanced, 14707122.6 Intensity)
- ERICH5 (glutamate rich 5): (cell type enhanced, 1205947.4 Intensity)
- DMXL2: (group enriched, 32804612.8 Intensity)
- HM13 (histocompatibility minor 13): (group enriched, 78194404.7 Intensity)
- RPS20: (cell type enhanced, 411137699.9 Intensity)
- ALAS1: (group enriched, 373667.0 Intensity)
- HYOU1: (group enriched, 621080363.4 Intensity)
- RPL3: (group enriched, 187560580.4 Intensity)
- RPL10: (group enriched, 81412194.4 Intensity)
- STARD10: (cell type enhanced, 18021094.8 Intensity)
- MLX: (group enriched, 1454850.7 Intensity)
- ARSL: (group enriched, 32034241.4 Intensity)
- YY2: (cell type enriched, 893036.3 Intensity)
- FAU: (cell type enhanced, 108020104.8 Intensity)
- DHRSX: (cell type enhanced, 1835004.6 Intensity)
- AMY2A (amylase alpha 2A): (group enriched, 5093560202.3 Intensity)
- RPL31: (cell type enhanced, 109938741.4 Intensity)
- ALG13: (cell type enhanced, 3181518.6 Intensity)
- MEIS1: (group enriched, 1221164.4 Intensity)
- REG1A (regenerating family member 1 alpha): (group enriched, 180039579.1 Intensity)
- LMAN1: (cell type enhanced, 345052825.9 Intensity)
- SH2D3A: (cell type enhanced, 524948.8 Intensity)
- ERP27: (group enriched, 149449221.2 Intensity)
- OR4D11: (group enriched, 5672.0 Intensity)
- SLC36A4: (group enriched, 8851.2 Intensity)
- RPL23: (group enriched, 133862544.0 Intensity)
- STX5: (cell type enhanced, 25017204.0 Intensity)
- RPL37A: (group enriched, 24110157.9 Intensity)
- CHN2: (cell type enhanced, 2018716.3 Intensity)
- AREL1: (cell type enhanced, 281994.3 Intensity)
- SRM: (group enriched, 42044599.6 Intensity)
- ALG14: (cell type enriched, 3474399.6 Intensity)
- RPL38: (cell type enhanced, 154245383.0 Intensity)
- SEPHS2: (group enriched, 4735220.3 Intensity)
- FICD: (group enriched, 2164213.1 Intensity)
- SLC38A5: (group enriched, 4993217.9 Intensity)
- RPS28: (cell type enhanced, 141591066.3 Intensity)
- ABHD2: (group enriched, 150980.4 Intensity)
- STIM2: (cell type enhanced, 6347671.0 Intensity)
- RPS7: (cell type enhanced, 234946058.9 Intensity)
- TBC1D23: (cell type enhanced, 7960402.3 Intensity)
- LGALS2: (group enriched, 54692083.9 Intensity)
- COPG1: (cell type enhanced, 153459714.4 Intensity)
- EEF1A1: (cell type enhanced, 617664301.2 Intensity)
- RHBDD3 (rhomboid domain containing 3): (group enriched, 138103.8 Intensity)
- EMC10: (group enriched, 2210932.4 Intensity)
- TPST2: (group enriched, 37771026.8 Intensity)
- ALG3: (group enriched, 3269329.1 Intensity)
- DTD2: (group enriched, 463915.1 Intensity)
- UBIAD1: (group enriched, 98730.1 Intensity)
- RPL17: (group enriched, 91243808.8 Intensity)
- RPL34: (group enriched, 245207183.5 Intensity)
- RPL11: (group enriched, 234456187.4 Intensity)
- TRIM71: (group enriched, 1062431.3 Intensity)
- KXD1: (group enriched, 679668.8 Intensity)
- B4GALT2: (group enriched, 3600960.3 Intensity)
- UGGT1: (cell type enhanced, 275960038.5 Intensity)
- EIF2A: (cell type enhanced, 13145745.6 Intensity)
- FSIP2: (cell type enhanced, 44182.2 Intensity)
- MIURF: (cell type enhanced, 296094.0 Intensity)
- CHMP4C: (cell type enhanced, 2890742.2 Intensity)
- LMAN2: (cell type enhanced, 259292245.6 Intensity)
- CYP39A1: (group enriched, 281824.6 Intensity)
- SAMD9: (cell type enhanced, 14959714.3 Intensity)
- LNX1: (group enriched, 383622.2 Intensity)
- ALDH1A1: (cell type enhanced, 1253230164.5 Intensity)
- SLC25A45: (group enriched, 1726873.2 Intensity)
- SEC11C: (group enriched, 127291931.5 Intensity)
- SEC23B: (group enriched, 116776001.3 Intensity)
- RPS5: (cell type enhanced, 176773554.8 Intensity)
- KLHL17: (cell type enriched, 13033.7 Intensity)
- TMED3 (transmembrane p24 trafficking protein 3): (cell type enhanced, 12713896.8 Intensity)
- GAB4: (cell type enriched, 74294.2 Intensity)
- RNF141: (cell type enhanced, 1192166.8 Intensity)
- DAD1: (cell type enhanced, 86244641.9 Intensity)
- ACOT6: (cell type enhanced, 3233932.8 Intensity)
- NCLN: (group enriched, 192979305.1 Intensity)
- RAB19 (RAB19, member RAS oncogene family): (cell type enhanced, 2713649.1 Intensity)
- SRPRA: (group enriched, 229779234.5 Intensity)
- CELA3A: (group enriched, 1588812432.2 Intensity)
- OR10X1: (group enriched, 99200.2 Intensity)
- GRB10: (group enriched, 5107503.2 Intensity)
- FKBP11: (group enriched, 506548227.7 Intensity)
- FAM3B: (group enriched, 2353588.4 Intensity)
- EFS: (group enriched, 510201.0 Intensity)
- CCDC126: (cell type enhanced, 433580.1 Intensity)
- CCDC149: (group enriched, 485250.7 Intensity)
- TC2N: (cell type enhanced, 4038283.4 Intensity)
- SLC25A21: (cell type enhanced, 1018905.6 Intensity)
- VKORC1: (cell type enriched, 1584067.8 Intensity)
- GORASP2: (cell type enhanced, 16424282.9 Intensity)
- ACBD3: (cell type enhanced, 25960747.2 Intensity)
- C2orf76: (group enriched, 8212.0 Intensity)
- ENTPD4: (cell type enhanced, 1892847.2 Intensity)
- LRP11: (cell type enhanced, 739165.2 Intensity)
- EPHB3: (cell type enhanced, 1291335.0 Intensity)
- PPIC: (cell type enhanced, 1917688.1 Intensity)
- MAN2A1: (cell type enhanced, 27576404.8 Intensity)
- RPS19: (group enriched, 420578880.6 Intensity)
- ASNS (asparagine synthetase (glutamine-hydrolyzing)): (group enriched, 86804804.0 Intensity)
- SURF4: (cell type enhanced, 20102106.2 Intensity)
- PMM2: (cell type enhanced, 147042117.2 Intensity)
- B3GNT7: (group enriched, 3374720.9 Intensity)
- SLC67A2: (group enriched, 227406.0 Intensity)
- GARS1: (cell type enhanced, 125049340.2 Intensity)
- DDOST: (group enriched, 824709287.5 Intensity)
- HERPUD1: (cell type enriched, 621795.8 Intensity)
- TSPAN3: (group enriched, 4366295.3 Intensity)
- GPT2: (cell type enhanced, 6829943.7 Intensity)
- GPHA2: (group enriched, 1103348.9 Intensity)
- TMEM263: (cell type enhanced, 5175527.4 Intensity)
- TDRD15: (cell type enriched, 1765937.0 Intensity)
- LRRIQ3: (cell type enhanced, 1302139.6 Intensity)
- ABAT: (group enriched, 1242415636.3 Intensity)
- TEAD4: (cell type enriched, 8514.3 Intensity)
- NAA16: (cell type enhanced, 14361325.7 Intensity)
- AKT1S1 (AKT1 substrate 1): (cell type enhanced, 1946574.7 Intensity)
- TM9SF2 (transmembrane 9 superfamily member 2): (cell type enhanced, 80542020.6 Intensity)
- STT3A: (group enriched, 482436319.7 Intensity)
- CIT: (cell type enhanced, 21057642.4 Intensity)
- PTF1A: (cell type enriched, 713658.4 Intensity)
- RPL27A: (cell type enhanced, 439884590.5 Intensity)
- POLK: (group enriched, 144314.7 Intensity)
- DENND1B: (cell type enhanced, 2547218.6 Intensity)
- NFXL1: (group enriched, 1147149.6 Intensity)
- CFTR: (group enriched, 16761770.2 Intensity)
- FKBP2: (cell type enhanced, 124115658.8 Intensity)
- ANXA4: (group enriched, 895755844.4 Intensity)
- CBL: (cell type enhanced, 7171299.8 Intensity)
- GDF10 (growth differentiation factor 10): (group enriched, 826385.4 Intensity)
- SEC62: (cell type enhanced, 7576250.3 Intensity)
- CRELD2: (group enriched, 13114354.8 Intensity)
- SGSM3: (group enriched, 30642864.7 Intensity)
- RPS9: (cell type enhanced, 931440448.3 Intensity)
- GID4: (group enriched, 126086.9 Intensity)
- RPL13A: (group enriched, 208992755.6 Intensity)
- EPB41L4B: (cell type enhanced, 10397824.2 Intensity)
- SCFD1: (cell type enhanced, 48448039.2 Intensity)
- BLOC1S2: (cell type enriched, 56139971.4 Intensity)
- RPL14: (cell type enhanced, 236570917.1 Intensity)
- PDXDC1: (cell type enhanced, 74890770.0 Intensity)
- RIOK2: (group enriched, 119630.0 Intensity)
- GALNT6: (cell type enhanced, 1447826.2 Intensity)
- H1-1: (group enriched, 7856339.8 Intensity)
- PIGB: (group enriched, 32363.3 Intensity)
- ATP6V1E2: (cell type enriched, 44881.7 Intensity)
- GCNT3: (group enriched, 125939.5 Intensity)
- SCFD2 (sec1 family domain containing 2): (cell type enhanced, 55759048.1 Intensity)
- RABAC1: (cell type enhanced, 691184.1 Intensity)
- FNDC3A: (cell type enhanced, 7950835.9 Intensity)
- CDC50B (cell division cycle 50 P4-ATPase accessory subunit B): (group enriched, 1997320.3 Intensity)
- RRBP1: (group enriched, 1422769415.0 Intensity)
- TGOLN2: (cell type enhanced, 13637697.7 Intensity)
- PREB: (group enriched, 17103572.1 Intensity)
- AFMID: (cell type enhanced, 87272908.4 Intensity)
- EIF2S3: (cell type enhanced, 55902149.1 Intensity)
- RCE1: (cell type enriched, 351239.3 Intensity)
- MGAM2: (cell type enriched, 5416.9 Intensity)
- OR4X1 (olfactory receptor family 4 subfamily X member 1): (cell type enriched, 238529.3 Intensity)
- MAN1A2: (group enriched, 16009128.5 Intensity)
- RAB3D: (group enriched, 51017910.6 Intensity)
- TTC21A (tetratricopeptide repeat domain 21A): (cell type enhanced, 882907.1 Intensity)
- COL6A6 (collagen type VI alpha 6 chain): (group enriched, 64128900.0 Intensity)
- SRP72: (cell type enhanced, 64192511.1 Intensity)
- RPS15A: (group enriched, 313128937.2 Intensity)
- YARS1: (cell type enhanced, 199641154.5 Intensity)
- SELENOM: (cell type enhanced, 2038301.3 Intensity)
- FNDC3B: (group enriched, 6595468.7 Intensity)
- RPS27 (ribosomal protein S27): (cell type enhanced, 61024983.1 Intensity)
- SLC2A10: (group enriched, 487660.0 Intensity)
- MEP1A: (cell type enriched, 282956.0 Intensity)
- OSTC: (cell type enhanced, 5949835.9 Intensity)
- PDIA4 (protein disulfide isomerase family A member 4): (group enriched, 1463412429.1 Intensity)
- CPA2: (group enriched, 818112097.4 Intensity)
- SLC16A10: (group enriched, 8910409.7 Intensity)
- RPS4X (ribosomal protein S4 X-linked): (cell type enhanced, 1184489502.2 Intensity)
- SRP54: (cell type enriched, 63693792.7 Intensity)
- TBC1D8B: (cell type enhanced, 6178774.4 Intensity)
- NANS: (cell type enhanced, 51258327.6 Intensity)
- PYCR2: (group enriched, 11642787.0 Intensity)
- RPL27: (cell type enhanced, 206620258.2 Intensity)
- NIBAN1 (niban apoptosis regulator 1): (cell type enhanced, 133194996.6 Intensity)
- RPSA: (cell type enhanced, 754207586.7 Intensity)
- SEC61B: (cell type enhanced, 70890894.6 Intensity)
- BET1: (group enriched, 449889.8 Intensity)
- GALNT2 (polypeptide N-acetylgalactosaminyltransferase 2): (cell type enhanced, 72627934.8 Intensity)
- SELENOS: (cell type enhanced, 1950804.3 Intensity)
- CTRB2: (group enriched, 117788696.6 Intensity)
- PNLIP (pancreatic lipase): (group enriched, 1980842991.0 Intensity)
- IL22RA1: (cell type enriched, 177786.6 Intensity)
- TBC1D20: (group enriched, 317762.8 Intensity)
- RPL22: (cell type enhanced, 166644815.3 Intensity)
- CLIC5: (group enriched, 44783420.6 Intensity)
- CPA5: (cell type enriched, 51678.8 Intensity)
- GFI1: (cell type enriched, 485163.9 Intensity)
- SMPD2 (sphingomyelin phosphodiesterase 2): (cell type enhanced, 3454001.5 Intensity)
- FGL1: (cell type enhanced, 4934497.4 Intensity)
- LMF1: (group enriched, 16760071.1 Intensity)
- SEC24A: (cell type enhanced, 11928995.3 Intensity)
- DNAJB9: (group enriched, 123086.1 Intensity)
- MAST3: (cell type enhanced, 11537062.0 Intensity)
- SRPRB: (group enriched, 116721193.0 Intensity)
- SLC25A22: (group enriched, 7838650.3 Intensity)
- KCTD14: (group enriched, 24499324.8 Intensity)
- ICA1: (cell type enhanced, 7119968.9 Intensity)
- LGALS4 (galectin 4): (cell type enhanced, 17246421.0 Intensity)
- SLC39A14: (group enriched, 21418671.9 Intensity)
- MRM3: (cell type enhanced, 1156348.6 Intensity)
- SLC35D2: (group enriched, 3680.9 Intensity)
- FUT1: (group enriched, 4018137.9 Intensity)
- GADD45GIP1: (group enriched, 508208.6 Intensity)
- TBL2: (group enriched, 94420054.8 Intensity)
- KIRREL2 (kirre like nephrin family adhesion molecule 2): (group enriched, 279381.7 Intensity)
- SLC35B3: (cell type enriched, 539944.6 Intensity)
- SMIM8 (small integral membrane protein 8): (cell type enhanced, 323955.4 Intensity)
- CELA2B: (group enriched, 55703910.9 Intensity)
- SLC7A1 (solute carrier family 7 member 1): (cell type enhanced, 2377842.3 Intensity)
- GGT6: (cell type enhanced, 3139224.4 Intensity)
- LRRC59: (group enriched, 305309167.7 Intensity)
- RUNDC1: (cell type enhanced, 315690.5 Intensity)
- RPS16: (group enriched, 724833095.5 Intensity)
- PABPC4: (cell type enhanced, 259008363.5 Intensity)
- PDP2: (group enriched, 2294360.0 Intensity)
- SLC9A8: (cell type enhanced, 338980.0 Intensity)
- KRTCAP2 (keratinocyte associated protein 2): (cell type enriched, 992235.8 Intensity)
- CYB561: (group enriched, 4736661.4 Intensity)
- SYCN: (group enriched, 166232125.0 Intensity)
- SGPL1: (cell type enhanced, 11219249.9 Intensity)
- ALG2: (group enriched, 35871277.1 Intensity)
